Set: PMC9616830-42003 2022 4093 MOESM3 ESM.csv--Zhang2019 FOXN4 Cell FOXN4
Species: Homo sapiens
Database: Enrichr library Rummagene transcription factors
Study: PMC9616830
Set type: gene sets mined from supplementary tables of open-access papers
Resource: https://rummagene.com/

Genes (84):
- LCK (LCK proto-oncogene, Src family tyrosine kinase)
- CARHSP1 (calcium regulated heat stable protein 1)
- CDC20B (cell division cycle 20B)
- POLR2L (RNA polymerase II, I and III subunit L)
- LAYN (layilin)
- HELLS (helicase, lymphoid specific)
- ACTN1 (actinin alpha 1)
- CDKN2A (cyclin dependent kinase inhibitor 2A)
- DPY19L1 (dpy-19 like C-mannosyltransferase 1)
- PAQR4 (progestin and adipoQ receptor family member 4)
- BAMBI (BMP and activin membrane bound inhibitor)
- MAZ (MYC associated zinc finger protein)
- NEK2 (NIMA related kinase 2)
- NOP16 (NOP16 nucleolar protein)
- LRRC26 (leucine rich repeat containing 26)
- STIL (STIL centriolar assembly protein)
- PLK4 (polo like kinase 4)
- INSIG1 (insulin induced gene 1)
- PIGW (phosphatidylinositol glycan anchor biosynthesis class W)
- PSIP1 (PC4 and SRSF1 interacting protein 1)
- UBE2T (ubiquitin conjugating enzyme E2 T)
- LYZ (lysozyme)
- PSMC3 (proteasome 26S subunit, ATPase 3)
- AMD1 (adenosylmethionine decarboxylase 1)
- TAF11 (TATA-box binding protein associated factor 11)
- MYCL (MYCL proto-oncogene, bHLH transcription factor)
- E2F7 (E2F transcription factor 7)
- TCF19 (transcription factor 19)
- ARL4C (ARF like GTPase 4C)
- MCIDAS (multiciliate differentiation and DNA synthesis associated cell cycle protein)
- RB1 (RB transcriptional corepressor 1)
- CHORDC1 (cysteine and histidine rich domain containing 1)
- ISYNA1 (inositol-3-phosphate synthase 1)
- CENPM (centromere protein M)
- FOXJ1 (forkhead box J1)
- POGLUT3 (protein O-glucosyltransferase 3)
- ADAM15 (ADAM metallopeptidase domain 15)
- DGCR6L (DiGeorge syndrome critical region gene 6 like)
- BMAL2 (basic helix-loop-helix ARNT like 2)
- EIF2S2 (eukaryotic translation initiation factor 2 subunit beta)
- TMEM106C (transmembrane protein 106C)
- SKIC8 (SKI8 subunit of superkiller complex)
- TACC1 (transforming acidic coiled-coil containing protein 1)
- CDT1 (chromatin licensing and DNA replication factor 1)
- PCSK6 (proprotein convertase subtilisin/kexin type 6)
- MYCLP1 (MYCL pseudogene 1)
- PRPS2 (phosphoribosyl pyrophosphate synthetase 2)
- DHFR (dihydrofolate reductase)
- MATCAP2 (microtubule associated tyrosine carboxypeptidase 2)
- ACTL6A (actin like 6A)
- SNRPG (small nuclear ribonucleoprotein polypeptide G)
- FOXN4 (forkhead box N4)
- ALDOA (aldolase, fructose-bisphosphate A)
- RCC2 (regulator of chromosome condensation 2)
- SLFN11 (schlafen family member 11)
- CCNO (cyclin O)
- DBF4 (DBF4-CDC7 kinase regulatory subunit)
- PPM1G (protein phosphatase, Mg2+/Mn2+ dependent 1G)
- BTG3 (BTG anti-proliferation factor 3)
- CHCHD2P9 (coiled-coil-helix-coiled-coil-helix domain containing 2 pseudogene 9)
- OAT (ornithine aminotransferase)
- HYLS1 (HYLS1 centriolar and ciliogenesis associated)
- YWHAH (tyrosine 3-monooxygenase/tryptophan 5-monooxygenase activation protein eta)
- DGCR6 (DiGeorge syndrome critical region gene 6)
- SNRPGP15 (small nuclear ribonucleoprotein polypeptide G pseudogene 15)
- TYMS (thymidylate synthetase)
- CDK1 (cyclin dependent kinase 1)
- PTMA (prothymosin alpha)
- USP13 (ubiquitin specific peptidase 13)
- TM7SF3 (transmembrane 7 superfamily member 3)
- RTTN (rotatin)
- GSKIP (GSK3B interacting protein)
- CDK2AP2 (cyclin dependent kinase 2 associated protein 2)
- CASP3 (caspase 3)
- SLFN13 (schlafen family member 13)
- GGH (gamma-glutamyl hydrolase)
- ENO1 (enolase 1)
- DHFR2 (dihydrofolate reductase 2)
- GADD45B (growth arrest and DNA damage inducible beta)
- E2F8 (E2F transcription factor 8)
- CHCHD2 (coiled-coil-helix-coiled-coil-helix domain containing 2)
- NETO2 (neuropilin and tolloid like 2)
- RANBP1 (RAN binding protein 1)
- PTGES3 (prostaglandin E synthase 3)
